GO term: nuclear-transcribed mRNA catabolic process, no-go decay
Species: Rattus norvegicus
Database: Gene Ontology annotations
Description: The chemical reactions and pathways resulting in the breakdown of the transcript body of a nuclear-transcribed mRNA with stalls in translation elongation.
Identifier: GO:0070966
Synonyms: no-go decay; no-go mRNA decay; nuclear-transcribed mRNA breakdown, no-go decay; nuclear-transcribed mRNA catabolism, no-go decay; nuclear-transcribed mRNA degradation, no-go decay
Parent terms: is a nuclear-transcribed mRNA catabolic process
Aspect: biological process
Evidence codes: IBA biological aspect of ancestor; IEA electronic annotation; ISO sequence orthology; ISS sequence or structural similarity

Genes annotated directly (7):
- Cnot6 (CCR4-NOT transcription complex, subunit 6): involved in, ISS; ISO
- Hbs1l (HBS1-like translational GTPase): involved in, ISS; ISO
- Pde6c (phosphodiesterase 6C): involved in, IEA; ISO
- Gtpbp2 (GTP binding protein 2): acts upstream of or within, ISO
- Tesk1 (testis associated actin remodelling kinase 1): involved in, ISS; IEA; ISO
- Pelo (pelota mRNA surveillance and ribosome rescue factor): involved in, IEA; ISS; IBA; ISO
- Csde1 (cold shock domain containing E1): involved in, ISO
